# Sudden Death

Organism: Mus musculus
Source: Rat Genome Database disease ontology annotations
Evidence codes: IAGP association of genotype and phenotype; ISO sequence orthology

The abrupt cessation of all vital bodily functions, manifested by the permanent loss of total cerebral, respiratory, and cardiovascular functions.

Genes annotated directly (21):
- Ace (angiotensin I converting enzyme): ISO from CTD PMID:15331425
- Agt (angiotensinogen): ISO from CTD PMID:17502491
- Cacnb2 (calcium channel, voltage-dependent, beta 2 subunit): ISO from ClinVar PMID:20817017
- Csrp3 (cysteine and glycine-rich protein 3): ISO from ClinVar PMID:12507422
- Dsp (desmoplakin): ISO from ClinVar PMID:25741868
- Kcnh2 (potassium voltage-gated channel, subfamily H (eag-related), member 2): ISO from ClinVar PMID:15840476
- Lmna (lamin A): ISO from ClinVar PMID:10814726
- Map2k5 (mitogen-activated protein kinase kinase 5): IAGP PMID:11387209
- mt-Te (tRNA glutamic acid, mitochondrial): ISO from ClinVar PMID:28027978
- mt-Tg (tRNA glycine, mitochondrial): ISO from ClinVar PMID:31965079
- Mybpc3 (myosin binding protein C, cardiac): ISO from ClinVar PMID:15519027
- Myh7 (myosin, heavy polypeptide 7, cardiac muscle, beta): ISO from ClinVar PMID:25741868
- Mylk2 (myosin, light polypeptide kinase 2, skeletal muscle): ISO from ClinVar PMID:25741868
- Mypn (myopalladin): ISO from ClinVar PMID:25741868
- Nebl (nebulette): ISO from ClinVar PMID:24033266
- Nrap (nebulin-related anchoring protein): ISO from ClinVar
- Otc (ornithine transcarbamylase): ISO PMID:17262046
- Pkp2 (plakophilin 2): ISO from ClinVar PMID:15489853
- Ryr2 (ryanodine receptor 2, cardiac): ISO from ClinVar PMID:12459180
- Scn5a (sodium channel, voltage-gated, type V, alpha): ISO from ClinVar PMID:19167345; ISO from ClinVar PMID:20129283
- Trpm4 (transient receptor potential cation channel, subfamily M, member 4): ISO from ClinVar PMID:25741868; ISO from CTD PMID:30391667

Shown not to apply (1):
- Anxa5 (annexin A5): no association, ISO PMID:16025836

Further genes annotated to more specific terms (59):
mt-Tl1, Clcf1, Jup, Gpd1l, Tcf4, Cacna1a, Kng1, Slc6a4, Calm2, Myom2, mt-Nd1, Snta1, Scn1b, Hcn4, Cacna1c, Tnni3, Myh6, Tspyl1, Vegfa, Scn4a, Scn1a, Acsl3, Kcne1, Chrnb2, Flnc,
Scn10a, Ttn, Pdha1, Flna, Itgb3, Depdc5, Kng2, Crlf1, Myl2, Tmem43, Apob, Alg13, Scn8a, Kcnq1, Il6, Nod2, Gabrb3, Vhl, Scn4b, Gja1, Dyrk1a, Ppa2, Slc25a4, Klhl7, Chrna7,
Akap10, Kcnj2, Tnnt2, Rbm20, Ank2, Ankrd11, Brpf1, Sp4, Adra2b

Identifier: DOID:9007820
Parent terms: is a Death
Child terms with annotated genes: cold-induced sweating syndrome (4); Familial Sudden Death (5); sudden infant death syndrome (31); Sudden Cardiac Death (35)
